Organism: Homo sapiens
Source: Harmonizome dataset GO Biological Process Annotations 2023
Set type: biological process
Association: gene-biological process associations from curated gene annotations
Measurement: association by literature curation

Genes (86):
ACOD1, ADAMTS12, ADAMTS7, ANKRD1, ANXA1, APP, CACTIN, CCL1, CCL11, CCL13, CCL14, CCL15, CCL16, CCL17, CCL18, CCL19, CCL2, CCL20, CCL21, CCL22, CCL23, CCL24, CCL25, CCL26, CCL3,
CCL3L1, CCL4, CCL4L1, CCL5, CCL7, CCL8, CD40, CD47, CHI3L1, CITED1, CX3CL1, CXCL8, DAB2IP, GBP1, GBP2, GBP3, HAS2, HDAC4, HIF1A, HYAL1, HYAL2, IGBP1, IL1B, IL1R1, IRAK1,
IRAK2, IRAK3, LGALS9, MAPK11, MAPK13, MYD88, MYLK3, NFKB1, NKX3-1, NLRP7, NR1D1, PRKCA, PTGIS, PYCARD, RBMX, RC3H1, RELA, SELE, SFRP1, SIRPA, SMPD1, SNCA, SOX9, SPAM1, SRC,
TAF9, TANK, TLE5, TNFRSF11A, TRAF6, UPF1, USP10, XCL1, XCL2, YTHDC2, ZC3H12A

Gene set: response to interleukin-1
Any process that results in a change in state or activity of a cell or an organism (in terms of movement, secretion, enzyme production, gene expression, etc.) as a result of an interleukin-1 stimulus. (Gene Ontology, GO_0070555)
Link: http://amigo.geneontology.org/amigo/term/GO_0070555
